Organism: Homo sapiens
Source: ChEA3 tissue library, retina
Content: genes co-expressed with the factor in samples of this tissue

Co-expressed genes (300):
ZNF737, ZNF606, ZNF253, ZNF136, ZNF772, ZNF43, ZNF536, WNK3, ZNF418, BRWD1, ZIK1, MSI2, ZNF776, ZNF491, ZIM2, KDM6A, ZNF260, ZNF181, ZNF627, CECR2, NEXMIF, ZNF577, ZNF180, ZNF420, ZNF781,
ZNF586, ZNF763, PAK3, ZNF594, DYRK1A, ZNF880, ZNF709, GPRASP3, ZFP3, ZNF559-ZNF177, ZNF616, NLGN4X, ULK2, ZNF112, ZNF708, ZNF780B, ZNF443, ZNF135, PCDH11X, PAK5, ZNF132, ZNF134, ZNF350, BRWD3, LRRC49,
ZNF302, ATRX, POLI, PIAS1, ZNF417, MYT1, ZNF507, ZNF24, CHD6, TTC3, ZFP30, ZNF671, SETBP1, RP11-255H23.2, PEG3, ZNF543, ZNF700, ZNF528, ZNF790, ZNF559, ZNF841, ZNF154, KCTD15, PRPSAP2, ZFP14,
ZNF649, ZNF551, GPRASP2, CLCP1, NOL4, ZNF626, GPM6B, RP11-382A20.3, YPEL1, ZNF615, ZNF844, TIAM1, PCYT1B, ZNF582, SUGP2, ZNF227, RHBDL3, HELZ, LETM1P2, VSTM2B, URI1, TAF9B, DLG3, NRIP1, ITSN1,
BTBD3, RABEP1, ZNF833P, DPY19L3, RHOT1, VEZF1, LRRC37B, TENM1, BACH1, ZNF211, HSDL1, TCEAL7, PPM1E, LTN1, ZNF432, CDH20, CTC-325H20.7, PCMTD2, MORC3, ZNF532, RP3-389A20.5, ZNF792, CNTNAP4, ANKRD46, SUZ12P1,
ZNF711, RYR1, ZNF439, CRKL, C21orf91, KIZ, ZNF516, ZKSCAN2, TAOK1, SPG11, PNMA8A, CTD-3018O17.5, ASXL3, ZDHHC8BP, RP5-981L23.2, ZFP1, TCF4, ZNF578, ZNF160, NHS, HERC1, HUNK, EPB41, ABAT, CTD-2666L21.1,
RBM39, OFD1, ZNF521, MBTD1, PPM1D, CBFA2T2, SLAIN1, ZNF573, ZNF624, ADARB1, PAXBP1, CELF4, COX11, TCP11X2, GEMIN8P3, PDE9A, ZNF14, ZNF287, RAX, TXNDC16, BPTF, MAGEE2, INTS6L, AC074141.3, LRRC37A2,
ATXN7L3B, DCLK1, ZNF609, CRNKL1, MINDY2, CDK5R1, DACH1, ZNF607, ANP32A, TRIB2, SMAD4, ZNF397, ZIC3, CTPS2, RALGAPA2, INSM1, LAMTOR3, CACNG5, ZNF614, MROH8, TADA2A, EML1, LGI4, PHLPP1, PREX1,
ZNF461, TTBK2, MMD, EPB41L5, ZNF271P, MIB1, CEP95, ZNF738, TMEM170A, KIF1B, RSBN1, TOX3, ZNF334, FAM161A, FEM1B, ARK2C, COIL, PCDH19, MTMR3, ZNF91, ZNF730, PJA1, INPP5F, IGF1R, RP1-3E10.2,
DOP1A, CASD1, CLASP2, ZMAT1, TMOD2, RSPH14, ATP9A, KDM3B, GPCPD1, ZNF529, AC006116.22, ZNF625, SPIN3, GABPA, AGO4, ZNF558, ZNF512, NAP1L3, ZSCAN2, SAR1AP4, ZNF682, ATOSA, ZNF821, RRN3P1, SATB1,
TARS3, CIRBP, CTD-3018O17.6, ESRRG, ZNF569, ZNF518A, ADAMTS18, SKA2, TAFA5, SALL3, RELCH, PIK3C3, HMG20A, ZNF555, RNF146, FAM219B, RNF38, RGS16, DSCAM, SEMA6D, AFF2, CTD-2027I19.2, HMGN1, RNF144A, SNN,
WSB1, EPM2AIP1, GABPB1, BRD1, TBX2, CTDSPL2, HNRNPDLP4, USP16, GABRB3, TCF12, DIPK1C, DACH2, ZFP90, ZNF304, ZNF610, ZSCAN29, ZBTB18, FRMD4B, HDHD2, RAB11FIP1P1, CTC-359D24.3, ANKRD12, CRBN, ZNF570, KDM5B

Transcription factor: ZNF254 (zinc finger protein 254)
